Closed Fractures
Rattus norvegicus, Rat Genome Database disease ontology annotations

Fractures in which the break in bone is not accompanied by an external wound.

Identifier: DOID:9000076
Synonyms: Closed Fracture; Occult Fracture; Occult Fractures
Parent terms: is a Bone Fractures
Evidence codes: ISO sequence orthology

Genes annotated directly (2):
- Alox5 (arachidonate 5-lipoxygenase): ISO from CTD PMID:19544365
- Cysltr1 (cysteinyl leukotriene receptor 1): ISO from CTD PMID:19544365
